Organism: Drosophila melanogaster
Source: Gene Ontology annotations
Aspect: biological process
Evidence codes: IEA electronic annotation

Genes annotated directly (1):
- CG7484 (uncharacterized protein): involved in, IEA

GO term: 'de novo' post-translational protein folding
The process of assisting in the correct noncovalent folding of newly formed polypeptides or folding intermediates of polypeptides that have exited the ribosome and/or have been stabilized and transferred by other chaperone proteins. This process could involve several cycles of ATP hydrolysis.
Identifier: GO:0051084
Synonyms: 'de novo' posttranslational protein folding
Parent terms: is a 'de novo' protein folding
